Curated Gene Ontology annotations of one organism
Evidence codes: EXP inferred from experiment

extracellular region (cellular component, GO:0005576)
- P31982 (Disintegrin cerastin): located in, EXP PMID:8419314

Organism: Crotalus cerastes cerastes
